microRNA family: miR-129-3p 
Species: Homo sapiens
Database: TargetScan Human 7.2
Method: predicted from conserved seed matches in 3' UTRs; 8mer sites are usually the strongest, then 7mer-m8 and 7mer-A1

Predicted targets whose best site is 7mer-a1 (40):
- ABCB8 (ATP binding cassette subfamily B member 8)
- ABHD13 (abhydrolase domain containing 13)
- AMMECR1L (AMMECR1 like)
- ANKRD33B (ankyrin repeat domain 33B)
- C6orf120 (chromosome 6 open reading frame 120)
- CACNA1B (calcium voltage-gated channel subunit alpha1 B)
- CAMK2N1 (calcium/calmodulin dependent protein kinase II inhibitor 1)
- CD34 (CD34 molecule)
- CELF2 (CUGBP Elav-like family member 2)
- CNOT6L (CCR4-NOT transcription complex subunit 6 like)
- GUCY1A2 (guanylate cyclase 1 soluble subunit alpha 2)
- INO80 (INO80 complex ATPase subunit)
- KLF3 (KLF transcription factor 3)
- LUZP1 (leucine zipper protein 1)
- MAP7 (microtubule associated protein 7)
- MAPT (microtubule associated protein tau)
- MSI2 (musashi RNA binding protein 2)
- NAV2 (neuron navigator 2)
- NBEA (neurobeachin)
- NLN (neurolysin)
- NUP58 (nucleoporin 58)
- PAK2 (p21 (RAC1) activated kinase 2)
- PDLIM4 (PDZ and LIM domain 4)
- PPM1D (protein phosphatase, Mg2+/Mn2+ dependent 1D)
- PPP1R13B (protein phosphatase 1 regulatory subunit 13B)
- PTX4 (pentraxin 4)
- PURA (purine rich element binding protein A)
- RASGRF2 (Ras protein specific guanine nucleotide releasing factor 2)
- SEC63 (SEC63 protein translocation regulator)
- SIN3A (SIN3 transcription regulator family member A)
- SLC4A4 (solute carrier family 4 member 4)
- SORL1 (sortilin related receptor 1)
- SYNGR2 (synaptogyrin 2)
- TFDP2 (transcription factor Dp-2)
- TNPO3 (transportin 3)
- TRPS1 (transcriptional repressor GATA binding 1)
- ZC3H7B (zinc finger CCCH-type containing 7B)
- ZNF423 (zinc finger protein 423)
- ZNF516 (zinc finger protein 516)
- ZNRF2 (zinc and ring finger 2)

Predicted targets whose best site is 7mer-m8 (343):
CASKIN1, ROBO1, GPC1, FBXO36, SUN2, SHTN1, IGFBPL1, RUNX2, MIDEAS, LIFR, CTDSPL2, AKAP5, PTPRT, PNISR, TGM6, MXD1, BCL7A, PREP, RAP1B, SMUG1, MEF2A, ST8SIA4, ZBTB44, ABLIM3, ZC3H10,
SLAIN2, ATXN7L3B, AHCYL1, TSNAX, RUBCNL, GMFB, E2F3, IP6K1, DSEL, SMARCC2, KIAA1217, GSE1, PPP1R14C, GNA13, ARPC5L, CALN1, CACNB4, TCHP, ANTXR2, TRAF3, PAK3, SMC1A, TOMM20, BCL2L2, ZNF148,
ERBIN, RIMS3, FBRS, SRGAP2, KLHL26, DLGAP2, BICC1, ZNF207, VEZT, KCNK15, AGPAT4, ADRA2C, CAMKK2, ZNF74, CCNT1, NIT1, RNF8, HAS3, DUSP16, SMTNL2, RFX7, UNK, STEAP2, ACAT2, KLF12,
ZNF532, FNDC5, HSPH1, ZNF221, CDK1, CPSF2, MLLT6, H3-3B, TPRG1, FAM13B, GABBR2, DORIP1, TRPM3, POM121C, CTDNEP1, SNX22, PRR30, SPRY4, QTMAN, ZNF225, N4BP1, SS18L1, MSANTD4, ZBTB43, BAALC,
NFIA, EFNA5, TIAM1, NALF1, UTP25, PRDM5, ZNF784, MRPS25, CNOT6, ZNF384, ITGA11, KDM3B, SH2B1, OSBPL10, RBFOX3, AIF1L, RCHY1, TMEM250, MED1, FTO, CDC42EP3, RNF34, KCNJ6, HINT3, MPZL1,
PKIA, ELAVL3, ACVR2B, FAF1, GABRA1, SSH3, PAXBP1, GRAMD1B, SRL, SLITRK2, TBL3, FZD10, FOXB1, TCF7, GRIN2B, PAQR3, FURIN, CDS1, NRP1, CACNA1E, CCNJ, TRPM7, STXBP5, TMEM33, NSD1,
JPH4, CEMIP2, CACNG8, HIVEP3, MCFD2, GNS, GRIN2D, NR6A1, SEMA6B, TXLNG, SELENOV, SETD1B, DDX50, UNC5B, SH3RF1, DYNLL2, CA7, NUP98, KIAA0232, ZNF436, OTUD7A, HOMER2, AGPS, NFAT5, FUT8,
CNTN2, RAB5B, CIB2, KMT2A, PCDH1, DLGAP4, GRIN2A, BMPER, MAPK10, TNRC6B, DCC, USP8, WAC, RANGAP1, GPM6B, PLXNA4, SZRD1, SLC48A1, MARCHF6, CBX6, NCOA1, GPD1L, EGLN1, SNX6, TRAF4,
FAM171B, ARFGAP2, BZW1, TMF1, ZNRF3, DACT1, EMX1, SACK1F, WASF2, PAG1, NUMBL, DEDD2, XYLT1, NPTN, PIK3IP1, CCDC186, STK4, SACS, TM9SF3, FUBP1, EPHB2, ANKRD12, HNRNPU, TAMALIN, ADO,
FUT9, TMEM151B, UBR7, LPGAT1, NUCKS1, MYEF2, RIMS1, SPOCK1, CACFD1, CPEB1, DGKH, MAP2K4, PTPN1, DOLPP1, ZBTB38, VANGL2, ZNF226, TMEM181, XKR4, CACNA1I, HIPK2, STIMATE, DNAJC14, IFITM10, PRPF39,
ENTPD7, PLXNC1, PHF21A, FEM1C, FBXO30, DNAJB5, SVIP, BNIP3L, SYT4, MYPN, ADD2, POLR1G, SHISA6, CHRM2, SENP1, GNAQ, HMGCS1, ELOVL6, CENPB, PEX6, SMIM14, DMXL1, BTBD7, REEP1, BACE1,
DEDD, SLC24A2, SON, ZNF280B, BORA, SRPK1, YKT6, MYRF, STX6, DIXDC1, RHOBTB1, ELOVL1, CEP85L, LRP6, SLC68A1, IGF2BP1, PTPN3, NFE2L1, E2F5, PLEKHA7, AKAP3, GNAI2, TMEM65, CTIF, ZDHHC20,
RAB3GAP2, ZBTB34, HEY1, TTL, RNF125, LHX6, PTAR1, ETV5, ANKRD52, MVB12B, SESTD1, YES1, EPS15, ERG28, ILDR2, SEC14L1, KLHL28, MARK2, EGLN3, ZBTB20, CDC42BPG, BIRC6, NEK1, FMNL2, RICTOR,
BMPR2, LIN7A, MCU, CCR1, GPRIN2, TANC2, TMEM64, CNST, FNBP1L, LHX4, WEE1, IL10RA, NACC2, HECTD1, TP53INP2, SYT2, LPAR3, DCUN1D3

Predicted targets whose best site is 8mer (131):
- USP32 (ubiquitin specific peptidase 32)
- MMP16 (matrix metallopeptidase 16)
- GOLM2 (golgi membrane protein 2)
- SOX4 (SRY-box transcription factor 4)
- TOMM40L (translocase of outer mitochondrial membrane 40 like)
- CCP110 (centriolar coiled-coil protein 110)
- ZNF200 (zinc finger protein 200)
- DLG2 (discs large MAGUK scaffold protein 2)
- APH1B (aph-1B gamma-secretase subunit)
- GNPTAB (N-acetylglucosamine-1-phosphate transferase subunits alpha and beta)
- SPCS3 (signal peptidase complex subunit 3)
- FRMD3 (FERM domain containing 3)
- FSD2 (fibronectin type III and SPRY domain containing 2)
- STT3B (STT3 oligosaccharyltransferase complex catalytic subunit B)
- RPS6KB1 (ribosomal protein S6 kinase B1)
- HRK (harakiri, BCL2 interacting protein)
- KLHL13 (kelch like family member 13)
- ATG4B (autophagy related 4B cysteine peptidase)
- PPP6C (protein phosphatase 6 catalytic subunit)
- KCNB1 (potassium voltage-gated channel subfamily B member 1)
- DLK1 (delta like non-canonical Notch ligand 1)
- CLASP1 (cytoplasmic linker associated protein 1)
- SLC25A12 (solute carrier family 25 member 12)
- HPS4 (HPS4 biogenesis of lysosomal organelles complex 3 subunit 2)
- GPRIN3 (GPRIN family member 3)
- RGS17 (regulator of G protein signaling 17)
- KRT222 (keratin 222)
- USP13 (ubiquitin specific peptidase 13)
- BAG3 (BAG cochaperone 3)
- FAM220A (family with sequence similarity 220 member A)
- CAMSAP2 (calmodulin regulated spectrin associated protein family member 2)
- NHSL2 (NHS like 2)
- SYT9 (synaptotagmin 9)
- DGKI (diacylglycerol kinase iota)
- GABRQ (gamma-aminobutyric acid type A receptor subunit theta)
- PLCXD3 (phosphatidylinositol specific phospholipase C X domain containing 3)
- NFATC2IP (nuclear factor of activated T cells 2 interacting protein)
- DOK4 (docking protein 4)
- PARP1 (poly(ADP-ribose) polymerase 1)
- SRP9 (signal recognition particle 9)
- WDR26 (WD repeat domain 26)
- TMCO1 (transmembrane and coiled-coil domains 1)
- MAFG (MAF bZIP transcription factor G)
- KL (klotho)
- NR3C1 (nuclear receptor subfamily 3 group C member 1)
- ZNF704 (zinc finger protein 704)
- SLC16A14 (solute carrier family 16 member 14)
- PELI2 (pellino E3 ubiquitin protein ligase family member 2)
- MEMO1 (mediator of cell motility 1)
- ZNF652 (zinc finger protein 652)
- SPATA2 (spermatogenesis associated 2)
- NCKAP1 (NCK associated protein 1)
- MAP3K1 (mitogen-activated protein kinase kinase kinase 1)
- TLCD5 (TLC domain containing 5)
- NDST4 (N-deacetylase and N-sulfotransferase 4)
- DCAF10 (DDB1 and CUL4 associated factor 10)
- KPNA4 (karyopherin subunit alpha 4)
- SLC30A1 (solute carrier family 30 member 1)
- RYR3 (ryanodine receptor 3)
- CREB1 (cAMP responsive element binding protein 1)
- ABLIM1 (actin binding LIM protein 1)
- AZIN1 (antizyme inhibitor 1)
- RASAL2 (RAS protein activator like 2)
- YTHDC2 (YTH N6-methyladenosine RNA binding protein C2)
- KLHL20 (kelch like family member 20)
- NABP1 (nucleic acid binding protein 1)
- DIPK1A (divergent protein kinase domain 1A)
- USP6 (ubiquitin specific peptidase 6)
- CCDC144A (coiled-coil domain containing 144A)
- RAP2A (RAP2A, member of RAS oncogene family)
- VAV3 (vav guanine nucleotide exchange factor 3)
- TMEM100 (transmembrane protein 100)
- FAM124A (family with sequence similarity 124 member A)
- ZNF609 (zinc finger protein 609)
- MINAR1 (membrane integral NOTCH2 associated receptor 1)
- ELOVL2 (ELOVL fatty acid elongase 2)
- SCN3B (sodium voltage-gated channel beta subunit 3)
- PTGER4 (prostaglandin E receptor 4)
- LHFPL6 (LHFPL tetraspan subfamily member 6)
- GPR75 (G protein-coupled receptor 75)
- VTI1A (vesicle transport through interaction with t-SNAREs 1A)
- DYRK3 (dual specificity tyrosine phosphorylation regulated kinase 3)
- FAM117B (family with sequence similarity 117 member B)
- FRS2 (fibroblast growth factor receptor substrate 2)
- XKR7 (XK related 7)
- RBMS3 (RNA binding motif single stranded interacting protein 3)
- TMTC1 (transmembrane O-mannosyltransferase targeting cadherins 1)
- RCBTB2 (RCC1 and BTB domain containing protein 2)
- RCAN2 (regulator of calcineurin 2)
- EIF3J (eukaryotic translation initiation factor 3 subunit J)
- S100Z (S100 calcium binding protein Z)
- ZNF451 (zinc finger protein 451)
- CACNA1D (calcium voltage-gated channel subunit alpha1 D)
- SMAD3 (SMAD family member 3)
- GNRHR (gonadotropin releasing hormone receptor)
- RNF11 (ring finger protein 11)
- GPR137C (G protein-coupled receptor 137C)
- USP25 (ubiquitin specific peptidase 25)
- SEC24C (SEC24 homolog C, COPII component)
- TET3 (tet methylcytosine dioxygenase 3)
- KLHL9 (kelch like family member 9)
- FAM135B (family with sequence similarity 135 member B)
- MARF1 (meiosis regulator and mRNA stability factor 1)
- PRKCE (protein kinase C epsilon)
- SUFU (SUFU negative regulator of hedgehog signaling)
- TIMELESS (timeless circadian regulator)
- SHISA7 (shisa family member 7)
- NKAP (NFKB activating protein)
- MAPK3 (mitogen-activated protein kinase 3)
- SBK1 (SH3 domain binding kinase 1)
- KCNC3 (potassium voltage-gated channel subfamily C member 3)
- TBC1D22B (TBC1 domain family member 22B)
- PERP (p53 apoptosis effector related to PMP22)
- UBXN11 (UBX domain protein 11)
- GABRG1 (gamma-aminobutyric acid type A receptor subunit gamma1)
- SPRED1 (sprouty related EVH1 domain containing 1)
- FLRT2 (fibronectin leucine rich transmembrane protein 2)
- ARAP2 (ArfGAP with RhoGAP domain, ankyrin repeat and PH domain 2)
- BEAN1 (brain expressed associated with NEDD4 1)
- AMER2 (APC membrane recruitment protein 2)
- RALGPS2 (Ral GEF with PH domain and SH3 binding motif 2)
- PHTF2 (putative homeodomain transcription factor 2)
- NAV3 (neuron navigator 3)
- NMNAT2 (nicotinamide nucleotide adenylyltransferase 2)
- FRYL (FRY like transcription coactivator)
- STARD4 (StAR related lipid transfer domain containing 4)
- ST6GALNAC5 (ST6 N-acetylgalactosaminide alpha-2,6-sialyltransferase 5)
- PXMP4 (peroxisomal membrane protein 4)
- TRIB1 (tribbles pseudokinase 1)
- TFAP2B (transcription factor AP-2 beta)
- LHFPL2 (LHFPL tetraspan subfamily member 2)
